Adrenal cortical hypofunction
Homo sapiens, Enrichr library DisGeNET

Set type: genes associated with a disease
Resource: https://www.disgenet.org

Genes (39):
- PEX16 (peroxisomal biogenesis factor 16)
- MTHFR (methylenetetrahydrofolate reductase)
- H19 (H19 imprinted maternally expressed transcript)
- CYP2B6 (cytochrome P450 family 2 subfamily B member 6)
- NR5A1 (nuclear receptor subfamily 5 group A member 1)
- PEX26 (peroxisomal biogenesis factor 26)
- NNT (nicotinamide nucleotide transhydrogenase)
- PEX1 (peroxisomal biogenesis factor 1)
- NR3C1 (nuclear receptor subfamily 3 group C member 1)
- PEX6 (peroxisomal biogenesis factor 6)
- AAAS (aladin WD repeat nucleoporin)
- PROP1 (PROP paired-like homeobox 1)
- VANGL2 (VANGL planar cell polarity protein 2)
- GH1 (growth hormone 1)
- PEX12 (peroxisomal biogenesis factor 12)
- CDKN1C (cyclin dependent kinase inhibitor 1C)
- CIITA (class II major histocompatibility complex transactivator)
- CYP11A1 (cytochrome P450 family 11 subfamily A member 1)
- PEX19 (peroxisomal biogenesis factor 19)
- POMC (proopiomelanocortin)
- STAR (steroidogenic acute regulatory protein)
- PEX13 (peroxisomal biogenesis factor 13)
- GNRH1 (gonadotropin releasing hormone 1)
- NR0B1 (nuclear receptor subfamily 0 group B member 1)
- SF1 (splicing factor 1)
- PEX5 (peroxisomal biogenesis factor 5)
- PEX2 (peroxisomal biogenesis factor 2)
- PEX3 (peroxisomal biogenesis factor 3)
- MCM4 (minichromosome maintenance complex component 4)
- CYP11B1 (cytochrome P450 family 11 subfamily B member 1)
- PEX10 (peroxisomal biogenesis factor 10)
- HLA-DOA (major histocompatibility complex, class II, DO alpha)
- HSD17B4 (hydroxysteroid 17-beta dehydrogenase 4)
- AIRE (autoimmune regulator)
- PEX14 (peroxisomal biogenesis factor 14)
- CYP21A2 (cytochrome P450 family 21 subfamily A member 2)
- CYP17A1 (cytochrome P450 family 17 subfamily A member 1)
- ABCD1 (ATP binding cassette subfamily D member 1)
- PEX11B (peroxisomal biogenesis factor 11 beta)
